Gene list: Benign essential tremor syndrome
Species: Homo sapiens
Database: Enrichr library Rare Diseases GeneRIF Gene Lists
Set type: genes associated with a disease
Resource: https://www.ncbi.nlm.nih.gov/gene/about-generif

Genes (77):
A2M ADH1B ALAD ANO3 APOB ATXN2 BDNF BMAL1 C9orf72 CHCHD2 CTNNA3 CTNND2 CYP2C19 CYP2C8 CYP2C9 DNAJC13 DRD3 EIF4G1 ETM2 EWSR1 FGF20 FMR1 FUS GABARAP GABBR1
GABRA1 GABRA4 GABRE GABRQ GABRR1 GABRR2 GABRR3 GBA1 GIGYF2 GSTP1 HGS HMOX1 HMOX2 HNMT HS1BP3 HTRA2 JUN LINGO1 LINGO2 LINGO4 LRRK2 MAPT MECP2 MTHFR NFIA
NOS3 PANK2 PER1 PITX3 PON1 PPARGC1A PPP2R2B PRKN PRNP QKI RIT2 SCN11A SCN4A SCN8A SLC1A2 SLC1A3 SLC6A3 SNCA SORT1 STK32B TAF15 TENM4 THAP1 TRAK1 TREM2
UCHL1 USP14
